Organism: Caenorhabditis elegans
Source: WormBase development annotations

Genes expressed at this stage: WBPaper00040986 (56):
- alr-1 (Homeobox ARX homolog alr-1)
- ama-1 (DNA-directed RNA polymerase II subunit RPB1)
- attf-4 (AT hook-containing protein attf-4)
- C25D7.10 (TPT domain-containing protein)
- C50F7.5 (Basic proline-rich protein)
- cdc-5L (Cell division cycle 5-like protein)
- ceh-16 (Homeobox protein engrailed-like ceh-16)
- ceh-21 (Homeobox protein ceh-21)
- ceh-41 (Homeobox domain-containing protein)
- ceh-43 (Homeobox domain-containing protein;Homeobox protein ceh-43)
- ceh-6 (Homeobox protein ceh-6)
- cep-1 (Transcription factor cep-1)
- cnd-1 (Neurogenic differentiation factor 1)
- dhhc-10 (Palmitoyltransferase)
- die-1 (C2H2-type domain-containing protein)
- dsl-1 (Delta-like protein dsl-1)
- egl-27 (Egg-laying defective protein 27;GATA-type domain-containing protein)
- egl-5 (Homeobox protein egl-5)
- elt-1 (GATA-type domain-containing protein;Transcription factor elt-1)
- elt-6 (Transcription factor elt-6)
- eor-1 (C2H2-type domain-containing protein;Zinc finger protein)
- F21D5.9 (C2H2-type domain-containing protein)
- fkh-4 (Forkhead box protein fkh-4)
- gadr-1 (pseudo)
- ges-1 (Gut esterase 1)
- glp-1 (glp-1/Notch intracellular domain)
- lin-26 (Transcription factor lin-26)
- lin-39 (Homeobox protein lin-39)
- lsy-27 (Zinc finger protein lsy-27)
- mab-5 (Homeobox protein mab-5)
- madf-10 (MADF domain-containing protein)
- mnm-2 (Zinc finger protein mnm-2)
- moe-3 (CCCH-type zinc finger protein moe-3)
- myrf-2 (Myelin regulatory factor homolog 2, N-terminal)
- nfyb-1 (Nuclear transcription factor Y subunit nfyb-1)
- nhr-171 (Nuclear receptor domain-containing protein)
- nhr-23 (Nuclear hormone receptor family member nhr-23)
- nhr-25 (Nuclear hormone receptor family member nhr-25)
- nhr-49 (NR LBD domain-containing protein;Nuclear hormone receptor family member nhr-49)
- nhr-68 (NR LBD domain-containing protein;Nuclear hormone receptor family member nhr-68)
- nhr-69 (Nuclear hormone receptor family member nhr-69)
- pal-1 (Homeobox protein pal-1)
- pgp-3 (Multidrug resistance protein pgp-3)
- pha-4 (Defective pharyngeal development protein 4)
- R144.3 (C2H2-type domain-containing protein)
- rad-54.L2 (Helicase ARIP4;Helicase ATP-binding domain-containing protein)
- rbm-26 (C3H1-type domain-containing protein;RRM domain-containing protein)
- saeg-2 (Suppressor of activated egl-4 protein 2)
- sdz-28 (BTB domain-containing protein)
- sup-37 (C2H2-type domain-containing protein)
- swsn-7 (ARID domain-containing protein;SWI/SNF chromatin remodeling complex subunit swsn-7)
- tbx-8 (T-box transcription factor tbx-8)
- tps-2 (Alpha,alpha-trehalose-phosphate synthase;Trehalose-6-phosphate phosphatase C-terminal domain-containing protein)
- ttx-3 (LIM/homeobox protein ttx-3)
- unc-130 (Forkhead box protein unc-130)
- zip-8 (bZIP transcription factor 8)

Life stage: 447 min post first-cleavage Ce
The time period encompassing the 447th minute post first cleavage at 20 Centigrade with respect to Sulston's lineage tree.
Identifier: WBls:0000558
Parent terms: is a occurrent; is a C. elegans life stage occurring during 1.5-fold embryo; part of 1.5-fold embryo Ce
